# fatty acid elongation, saturated fatty acid

Organism: Candida albicans SC5314
Source: Gene Ontology annotations
Aspect: biological process
Evidence codes: IBA biological aspect of ancestor; IDA direct assay

Elongation of a saturated fatty acid chain.

Genes annotated directly (4):
- CAALFM_C305280CA (uncharacterized protein): involved in, IBA
- FAS1 (tetrafunctional fatty acid synthase subunit): acts upstream of or within, IDA PMID:37369212
- FEN1 (fatty acid elongase): involved in, IBA
- FEN12 (fatty acid elongase): involved in, IBA

Identifier: GO:0019367
Parent terms: is a fatty acid elongation
